positive regulation of necrotic cell death (GO:0010940)
Homo sapiens, miEAA, GO Annotations indirect mature

microRNAs (160):
hsa-let-7a-5p, hsa-let-7b-5p, hsa-let-7c-5p, hsa-let-7d-5p, hsa-let-7e-5p, hsa-let-7f-5p, hsa-let-7g-5p, hsa-let-7i-5p, hsa-miR-103a-3p, hsa-miR-105-5p, hsa-miR-1207-3p, hsa-miR-122-5p, hsa-miR-1224-3p, hsa-miR-1226-5p, hsa-miR-122b-5p, hsa-miR-124-3p, hsa-miR-1248, hsa-miR-1260a, hsa-miR-1262, hsa-miR-1285-3p, hsa-miR-1294, hsa-miR-1302, hsa-miR-134-5p, hsa-miR-142-3p, hsa-miR-143-5p,
hsa-miR-146a-5p, hsa-miR-146b-5p, hsa-miR-151a-3p, hsa-miR-15a-3p, hsa-miR-15a-5p, hsa-miR-15b-5p, hsa-miR-16-5p, hsa-miR-186-5p, hsa-miR-1914-3p, hsa-miR-195-5p, hsa-miR-196a-5p, hsa-miR-1972, hsa-miR-202-3p, hsa-miR-215-3p, hsa-miR-23a-3p, hsa-miR-27b-5p, hsa-miR-28-5p, hsa-miR-29a-3p, hsa-miR-3118, hsa-miR-3135b, hsa-miR-3139, hsa-miR-3184-5p, hsa-miR-3187-5p, hsa-miR-3194-3p, hsa-miR-329-3p,
hsa-miR-335-5p, hsa-miR-3616-3p, hsa-miR-362-3p, hsa-miR-3620-3p, hsa-miR-3621, hsa-miR-3622b-5p, hsa-miR-3652, hsa-miR-3661, hsa-miR-3671, hsa-miR-370-5p, hsa-miR-375-3p, hsa-miR-383-5p, hsa-miR-3908, hsa-miR-3940-3p, hsa-miR-3941, hsa-miR-3974, hsa-miR-421, hsa-miR-423-5p, hsa-miR-424-5p, hsa-miR-4274, hsa-miR-4293, hsa-miR-4298, hsa-miR-4314, hsa-miR-4430, hsa-miR-4433a-5p,
hsa-miR-4433b-5p, hsa-miR-4453, hsa-miR-4458, hsa-miR-4486, hsa-miR-4499, hsa-miR-4500, hsa-miR-4538, hsa-miR-4648, hsa-miR-4649-5p, hsa-miR-4651, hsa-miR-4698, hsa-miR-4701-3p, hsa-miR-4709-5p, hsa-miR-4710, hsa-miR-4721, hsa-miR-4734, hsa-miR-4772-5p, hsa-miR-4789-3p, hsa-miR-497-5p, hsa-miR-500b-3p, hsa-miR-504-3p, hsa-miR-5189-3p, hsa-miR-5189-5p, hsa-miR-5194, hsa-miR-5197-5p,
hsa-miR-532-3p, hsa-miR-543, hsa-miR-548as-3p, hsa-miR-5588-3p, hsa-miR-5589-5p, hsa-miR-5691, hsa-miR-5693, hsa-miR-5698, hsa-miR-603, hsa-miR-607, hsa-miR-6079, hsa-miR-608, hsa-miR-6081, hsa-miR-612, hsa-miR-622, hsa-miR-631, hsa-miR-6499-3p, hsa-miR-6512-3p, hsa-miR-6720-5p, hsa-miR-6729-5p, hsa-miR-6734-5p, hsa-miR-6736-5p, hsa-miR-6738-5p, hsa-miR-6753-3p, hsa-miR-6756-5p,
hsa-miR-6766-5p, hsa-miR-6773-3p, hsa-miR-6776-5p, hsa-miR-6782-5p, hsa-miR-6792-5p, hsa-miR-6805-3p, hsa-miR-6819-3p, hsa-miR-6834-5p, hsa-miR-6835-5p, hsa-miR-6838-5p, hsa-miR-6840-3p, hsa-miR-6847-3p, hsa-miR-6849-3p, hsa-miR-6857-3p, hsa-miR-6860, hsa-miR-6865-3p, hsa-miR-6872-3p, hsa-miR-6877-3p, hsa-miR-6879-3p, hsa-miR-6884-3p, hsa-miR-6895-5p, hsa-miR-7-5p, hsa-miR-708-5p, hsa-miR-7107-3p, hsa-miR-7153-5p,
hsa-miR-7160-3p, hsa-miR-766-3p, hsa-miR-767-3p, hsa-miR-7853-5p, hsa-miR-7977, hsa-miR-8063, hsa-miR-8485, hsa-miR-943, hsa-miR-96-5p, hsa-miR-98-5p
